# defense response to bacterium (GO:0042742)

Organism: Homo sapiens
Source: miEAA, GO Annotations indirect mature

microRNAs (744):
hsa-miR-16-5p, hsa-miR-515-3p, hsa-miR-4477a, hsa-miR-6744-3p, hsa-miR-4672, hsa-miR-3155a, hsa-miR-4311, hsa-miR-1305, hsa-miR-885-5p, hsa-miR-1249-5p, hsa-miR-6771-5p, hsa-miR-450a-1-3p, hsa-miR-4644, hsa-miR-4635, hsa-miR-7154-5p, hsa-miR-125a-3p, hsa-miR-4486, hsa-miR-425-3p, hsa-miR-6778-5p, hsa-miR-149-3p, hsa-miR-548aa, hsa-miR-8079, hsa-miR-3620-3p, hsa-miR-1468-3p, hsa-miR-329-3p,
hsa-miR-32-5p, hsa-miR-3127-3p, hsa-miR-23a-3p, hsa-miR-6742-3p, hsa-miR-188-5p, hsa-miR-548g-3p, hsa-miR-30b-5p, hsa-miR-6129, hsa-miR-23b-3p, hsa-miR-548aj-5p, hsa-miR-4423-5p, hsa-miR-513c-5p, hsa-miR-3609, hsa-miR-30a-5p, hsa-miR-4500, hsa-miR-6769b-5p, hsa-miR-3074-5p, hsa-miR-6720-3p, hsa-miR-6516-5p, hsa-miR-3135b, hsa-miR-514b-5p, hsa-miR-4728-5p, hsa-miR-6785-5p, hsa-miR-4448, hsa-miR-26a-1-3p,
hsa-miR-30d-3p, hsa-miR-421, hsa-miR-30e-5p, hsa-miR-433-3p, hsa-miR-148a-5p, hsa-miR-376c-3p, hsa-miR-19b-3p, hsa-miR-19a-3p, hsa-miR-1297, hsa-miR-3613-3p, hsa-miR-6849-3p, hsa-miR-6764-5p, hsa-miR-520c-3p, hsa-miR-196a-5p, hsa-miR-148b-5p, hsa-miR-3685, hsa-miR-4435, hsa-miR-122-5p, hsa-miR-6793-3p, hsa-miR-6843-3p, hsa-miR-4775, hsa-miR-496, hsa-miR-642a-3p, hsa-miR-4637, hsa-miR-4279,
hsa-miR-4434, hsa-miR-371b-5p, hsa-miR-6858-3p, hsa-miR-3929, hsa-miR-6817-3p, hsa-let-7g-5p, hsa-miR-4722-5p, hsa-miR-6856-3p, hsa-miR-519d-3p, hsa-miR-1247-3p, hsa-miR-519b-3p, hsa-miR-4425, hsa-miR-6837-3p, hsa-miR-1225-3p, hsa-miR-520a-3p, hsa-miR-3689d, hsa-miR-4778-5p, hsa-miR-20a-5p, hsa-miR-4709-5p, hsa-miR-4742-3p, hsa-miR-372-3p, hsa-miR-6878-5p, hsa-miR-4510, hsa-miR-6127, hsa-miR-1324,
hsa-miR-6515-3p, hsa-miR-337-3p, hsa-miR-24-3p, hsa-miR-34a-3p, hsa-miR-6776-3p, hsa-miR-2467-3p, hsa-miR-7851-3p, hsa-miR-766-3p, hsa-miR-4757-5p, hsa-miR-4524b-3p, hsa-miR-5684, hsa-miR-320c, hsa-miR-1299, hsa-miR-7161-5p, hsa-miR-383-3p, hsa-miR-106b-5p, hsa-miR-1273c, hsa-miR-4526, hsa-miR-544a, hsa-miR-4668-5p, hsa-miR-6747-3p, hsa-miR-7977, hsa-miR-548aw, hsa-miR-142-3p, hsa-miR-3192-5p,
hsa-miR-4723-3p, hsa-miR-4649-3p, hsa-miR-6715b-3p, hsa-miR-1248, hsa-miR-6832-5p, hsa-miR-4770, hsa-miR-548u, hsa-miR-4726-3p, hsa-miR-7110-3p, hsa-miR-6739-5p, hsa-miR-8052, hsa-miR-3663-5p, hsa-miR-940, hsa-miR-4756-3p, hsa-miR-374b-5p, hsa-miR-6805-3p, hsa-miR-374a-5p, hsa-miR-1251-3p, hsa-miR-1304-3p, hsa-miR-196a-3p, hsa-miR-4688, hsa-miR-3124-3p, hsa-miR-8067, hsa-miR-520d-3p, hsa-miR-5007-3p,
hsa-miR-6881-5p, hsa-miR-664b-3p, hsa-miR-423-5p, hsa-miR-99b-3p, hsa-miR-4506, hsa-miR-382-3p, hsa-miR-4695-3p, hsa-miR-3116, hsa-miR-3650, hsa-miR-5001-3p, hsa-miR-6797-5p, hsa-miR-4643, hsa-miR-6818-5p, hsa-miR-6130, hsa-miR-4539, hsa-miR-665, hsa-miR-6743-5p, hsa-miR-4999-3p, hsa-miR-3160-3p, hsa-miR-302c-3p, hsa-miR-1204, hsa-miR-185-5p, hsa-miR-146a-5p, hsa-miR-6513-5p, hsa-miR-5692a,
hsa-miR-3611, hsa-miR-367-3p, hsa-miR-6741-3p, hsa-miR-3666, hsa-miR-548am-3p, hsa-miR-6508-5p, hsa-miR-4694-3p, hsa-miR-7-1-3p, hsa-miR-26b-5p, hsa-miR-3622a-3p, hsa-miR-620, hsa-miR-548f-5p, hsa-miR-4793-3p, hsa-miR-1245b-3p, hsa-miR-371b-3p, hsa-miR-93-5p, hsa-miR-514a-3p, hsa-miR-4487, hsa-miR-6734-3p, hsa-miR-203a-3p, hsa-miR-6780a-3p, hsa-miR-6760-5p, hsa-miR-4695-5p, hsa-miR-651-3p, hsa-miR-574-5p,
hsa-miR-663a, hsa-miR-130a-3p, hsa-miR-18a-3p, hsa-miR-5584-5p, hsa-miR-6073, hsa-miR-1234-3p, hsa-miR-504-3p, hsa-miR-1303, hsa-miR-3617-3p, hsa-miR-455-3p, hsa-miR-190a-3p, hsa-miR-501-5p, hsa-miR-1253, hsa-miR-548t-3p, hsa-miR-149-5p, hsa-miR-130a-5p, hsa-miR-320a-3p, hsa-miR-942-5p, hsa-miR-1913, hsa-miR-4772-5p, hsa-miR-6818-3p, hsa-miR-93-3p, hsa-miR-3187-3p, hsa-miR-6758-5p, hsa-miR-3660,
hsa-miR-4293, hsa-miR-6088, hsa-miR-4537, hsa-miR-6848-3p, hsa-miR-548x-5p, hsa-miR-4433a-3p, hsa-miR-153-3p, hsa-miR-2681-5p, hsa-miR-6086, hsa-miR-502-5p, hsa-miR-4714-5p, hsa-miR-526b-3p, hsa-miR-371a-3p, hsa-miR-6833-3p, hsa-miR-588, hsa-miR-1827, hsa-miR-4277, hsa-miR-1182, hsa-miR-324-3p, hsa-miR-6790-3p, hsa-miR-10b-5p, hsa-miR-3659, hsa-miR-211-5p, hsa-miR-107, hsa-miR-3163,
hsa-miR-148b-3p, hsa-miR-98-5p, hsa-miR-548x-3p, hsa-miR-7705, hsa-miR-4666b, hsa-miR-4276, hsa-miR-4716-5p, hsa-miR-101-5p, hsa-miR-4780, hsa-miR-106a-3p, hsa-miR-6769b-3p, hsa-miR-6852-5p, hsa-miR-3924, hsa-miR-200b-3p, hsa-miR-33b-5p, hsa-miR-2114-3p, hsa-miR-23b-5p, hsa-miR-3938, hsa-miR-15b-5p, hsa-miR-6722-3p, hsa-miR-615-3p, hsa-miR-548aj-3p, hsa-miR-361-5p, hsa-miR-3919, hsa-miR-331-3p,
hsa-miR-508-5p, hsa-miR-141-5p, hsa-miR-369-3p, hsa-miR-3120-3p, hsa-miR-760, hsa-miR-5683, hsa-miR-155-3p, hsa-miR-378a-5p, hsa-miR-3658, hsa-miR-1200, hsa-miR-3147, hsa-miR-548h-3p, hsa-miR-6501-3p, hsa-miR-193a-3p, hsa-miR-4701-5p, hsa-miR-548bb-3p, hsa-miR-6720-5p, hsa-miR-1909-3p, hsa-miR-6847-5p, hsa-miR-3927-3p, hsa-miR-4662a-5p, hsa-miR-516b-5p, hsa-miR-4640-5p, hsa-miR-4670-3p, hsa-miR-5589-3p,
hsa-miR-6787-3p, hsa-miR-6809-3p, hsa-miR-127-5p, hsa-miR-373-5p, hsa-miR-3652, hsa-miR-891a-3p, hsa-miR-619-3p, hsa-miR-4501, hsa-miR-6873-5p, hsa-miR-411-5p, hsa-miR-4708-5p, hsa-miR-6851-5p, hsa-miR-7153-3p, hsa-miR-1199-5p, hsa-miR-5689, hsa-miR-939-3p, hsa-miR-6893-5p, hsa-miR-2116-5p, hsa-miR-6504-3p, hsa-miR-155-5p, hsa-miR-454-3p, hsa-miR-3194-3p, hsa-miR-541-5p, hsa-miR-6878-3p, hsa-miR-4458,
hsa-miR-5693, hsa-miR-3140-5p, hsa-miR-4755-5p, hsa-miR-92a-2-5p, hsa-miR-4698, hsa-miR-6783-3p, hsa-miR-302b-3p, hsa-miR-4696, hsa-miR-4740-3p, hsa-miR-143-3p, hsa-miR-623, hsa-miR-5192, hsa-miR-6728-5p, hsa-miR-548ah-3p, hsa-let-7d-5p, hsa-miR-1270, hsa-miR-4516, hsa-miR-764, hsa-miR-6791-3p, hsa-miR-31-5p, hsa-miR-6883-5p, hsa-miR-200a-3p, hsa-miR-1206, hsa-miR-130b-5p, hsa-miR-575,
hsa-miR-6880-5p, hsa-miR-323b-3p, hsa-miR-27b-3p, hsa-miR-3689c, hsa-miR-3683, hsa-miR-6778-3p, hsa-miR-16-2-3p, hsa-miR-129-5p, hsa-miR-7703, hsa-miR-4796-5p, hsa-miR-4478, hsa-miR-365b-3p, hsa-miR-302e, hsa-miR-5695, hsa-miR-6806-5p, hsa-miR-3183, hsa-miR-4517, hsa-miR-6770-5p, hsa-miR-429, hsa-miR-1468-5p, hsa-miR-424-5p, hsa-let-7b-5p, hsa-miR-550b-3p, hsa-miR-655-3p, hsa-miR-30d-5p,
hsa-miR-603, hsa-miR-4254, hsa-miR-5692c, hsa-miR-372-5p, hsa-miR-335-5p, hsa-miR-7-5p, hsa-miR-4284, hsa-miR-3664-5p, hsa-miR-124-3p, hsa-miR-6769a-5p, hsa-miR-3199, hsa-miR-384, hsa-miR-6131, hsa-miR-1236-3p, hsa-miR-3155b, hsa-miR-367-5p, hsa-miR-548ac, hsa-miR-5088-3p, hsa-miR-769-3p, hsa-miR-6790-5p, hsa-let-7e-5p, hsa-miR-181c-5p, hsa-miR-6780b-3p, hsa-miR-383-5p, hsa-miR-520b-3p,
hsa-miR-6499-3p, hsa-miR-1976, hsa-miR-195-5p, hsa-miR-6733-5p, hsa-miR-146a-3p, hsa-miR-510-3p, hsa-miR-640, hsa-miR-520e-3p, hsa-miR-377-5p, hsa-miR-548ae-3p, hsa-miR-148a-3p, hsa-miR-215-5p, hsa-miR-6806-3p, hsa-miR-4719, hsa-miR-412-3p, hsa-miR-7152-5p, hsa-miR-4762-3p, hsa-miR-5571-5p, hsa-miR-4707-3p, hsa-miR-6885-3p, hsa-miR-216a-3p, hsa-miR-573, hsa-miR-125b-5p, hsa-miR-6867-5p, hsa-miR-5190,
hsa-miR-3679-3p, hsa-miR-8485, hsa-miR-6808-5p, hsa-miR-4722-3p, hsa-miR-4768-3p, hsa-miR-195-3p, hsa-miR-654-5p, hsa-miR-2115-3p, hsa-miR-6831-5p, hsa-miR-6502-3p, hsa-miR-4295, hsa-miR-193b-5p, hsa-miR-4772-3p, hsa-miR-365a-5p, hsa-miR-2392, hsa-miR-181b-2-3p, hsa-miR-204-5p, hsa-miR-1251-5p, hsa-miR-642b-3p, hsa-miR-6873-3p, hsa-miR-548ap-3p, hsa-miR-320b, hsa-miR-17-5p, hsa-miR-3065-5p, hsa-miR-6881-3p,
hsa-miR-191-5p, hsa-miR-4257, hsa-miR-4676-5p, hsa-miR-365b-5p, hsa-miR-6829-3p, hsa-miR-548s, hsa-miR-152-3p, hsa-miR-5582-5p, hsa-miR-577, hsa-let-7f-5p, hsa-miR-4455, hsa-miR-6754-3p, hsa-miR-873-5p, hsa-miR-6853-3p, hsa-miR-4677-5p, hsa-miR-3117-5p, hsa-miR-7107-5p, hsa-miR-654-3p, hsa-miR-548g-5p, hsa-miR-3133, hsa-miR-4659b-3p, hsa-miR-335-3p, hsa-miR-202-5p, hsa-miR-1343-3p, hsa-miR-1279,
hsa-miR-216b-3p, hsa-miR-661, hsa-miR-197-3p, hsa-miR-6830-3p, hsa-miR-6756-3p, hsa-miR-485-5p, hsa-miR-579-3p, hsa-miR-3689b-3p, hsa-miR-15a-5p, hsa-miR-583, hsa-miR-221-3p, hsa-miR-23c, hsa-miR-186-3p, hsa-miR-873-3p, hsa-miR-373-3p, hsa-miR-181a-5p, hsa-miR-584-3p, hsa-miR-1178-5p, hsa-miR-4639-3p, hsa-miR-3662, hsa-miR-25-3p, hsa-miR-30a-3p, hsa-miR-6874-3p, hsa-miR-4712-3p, hsa-miR-6749-3p,
hsa-miR-3182, hsa-miR-548j-3p, hsa-miR-619-5p, hsa-miR-6508-3p, hsa-miR-4768-5p, hsa-miR-5011-5p, hsa-miR-3140-3p, hsa-miR-636, hsa-miR-4427, hsa-miR-628-5p, hsa-miR-6780a-5p, hsa-miR-450b-3p, hsa-miR-6884-5p, hsa-miR-4465, hsa-miR-374c-5p, hsa-miR-29b-2-5p, hsa-miR-5089-5p, hsa-miR-1184, hsa-miR-193a-5p, hsa-miR-1306-5p, hsa-miR-431-5p, hsa-miR-4496, hsa-miR-9-5p, hsa-miR-423-3p, hsa-miR-564,
hsa-miR-519c-3p, hsa-miR-3159, hsa-miR-7157-5p, hsa-miR-6501-5p, hsa-miR-6853-5p, hsa-miR-141-3p, hsa-miR-548p, hsa-miR-664a-5p, hsa-miR-3942-3p, hsa-miR-4255, hsa-miR-6133, hsa-miR-3191-5p, hsa-miR-548t-5p, hsa-miR-520f-3p, hsa-miR-5006-3p, hsa-miR-541-3p, hsa-miR-616-5p, hsa-miR-302a-3p, hsa-miR-561-3p, hsa-miR-548z, hsa-miR-6134, hsa-miR-520h, hsa-miR-7106-5p, hsa-miR-5692b, hsa-miR-181b-5p,
hsa-miR-3928-5p, hsa-miR-7847-3p, hsa-miR-511-5p, hsa-miR-130b-3p, hsa-miR-5690, hsa-miR-520g-3p, hsa-miR-4659a-3p, hsa-miR-484, hsa-miR-137-3p, hsa-miR-4531, hsa-miR-519a-3p, hsa-miR-4268, hsa-miR-5703, hsa-miR-3622b-3p, hsa-miR-6746-5p, hsa-miR-4252, hsa-miR-95-5p, hsa-miR-449b-3p, hsa-miR-548az-5p, hsa-miR-526b-5p, hsa-miR-544b, hsa-miR-6751-3p, hsa-miR-877-3p, hsa-miR-8060, hsa-miR-1273h-5p,
hsa-miR-3681-3p, hsa-miR-4738-3p, hsa-miR-338-5p, hsa-miR-6799-5p, hsa-miR-22-5p, hsa-miR-1233-5p, hsa-miR-1245a, hsa-miR-124-5p, hsa-miR-4668-3p, hsa-miR-1250-3p, hsa-miR-4726-5p, hsa-miR-99b-5p, hsa-miR-6832-3p, hsa-miR-7159-5p, hsa-miR-6736-3p, hsa-miR-363-3p, hsa-miR-6750-3p, hsa-miR-3934-5p, hsa-let-7a-5p, hsa-miR-532-5p, hsa-miR-5590-3p, hsa-miR-3616-5p, hsa-miR-182-5p, hsa-miR-4753-3p, hsa-miR-128-3p,
hsa-miR-6794-3p, hsa-miR-6765-3p, hsa-miR-4766-5p, hsa-miR-6779-5p, hsa-miR-301a-3p, hsa-miR-6840-3p, hsa-miR-6823-5p, hsa-miR-3691-3p, hsa-miR-5186, hsa-miR-200c-3p, hsa-miR-1307-3p, hsa-miR-6513-3p, hsa-miR-4796-3p, hsa-miR-365a-3p, hsa-miR-548e-5p, hsa-let-7c-5p, hsa-miR-6821-3p, hsa-miR-4782-5p, hsa-miR-6077, hsa-miR-4683, hsa-miR-758-3p, hsa-miR-590-3p, hsa-miR-3145-5p, hsa-miR-17-3p, hsa-miR-3185,
hsa-miR-497-3p, hsa-miR-4735-5p, hsa-miR-3941, hsa-miR-181d-5p, hsa-miR-548aq-3p, hsa-miR-483-5p, hsa-miR-142-5p, hsa-miR-5585-3p, hsa-miR-4679, hsa-miR-101-3p, hsa-miR-301b-3p, hsa-let-7i-5p, hsa-miR-4650-3p, hsa-miR-6825-5p, hsa-miR-548n, hsa-miR-452-3p, hsa-miR-410-3p, hsa-miR-6729-5p, hsa-miR-6866-3p, hsa-miR-7113-3p, hsa-miR-6728-3p, hsa-miR-183-3p, hsa-miR-877-5p, hsa-miR-3158-5p, hsa-miR-7156-3p,
hsa-miR-1267, hsa-miR-549a-3p, hsa-miR-4786-5p, hsa-miR-582-5p, hsa-miR-630, hsa-miR-10a-5p, hsa-miR-132-3p, hsa-miR-33a-5p, hsa-miR-4310, hsa-miR-6826-3p, hsa-miR-6802-3p, hsa-miR-30e-3p, hsa-miR-6512-3p, hsa-miR-4755-3p, hsa-miR-514b-3p, hsa-miR-1-3p, hsa-miR-6866-5p, hsa-miR-20b-5p, hsa-miR-6727-3p, hsa-miR-4430, hsa-miR-5691, hsa-miR-6744-5p, hsa-miR-4446-5p, hsa-miR-3153, hsa-miR-4794,
hsa-miR-4680-5p, hsa-miR-4691-3p, hsa-miR-548ah-5p, hsa-miR-145-5p, hsa-miR-5700, hsa-miR-4524a-3p, hsa-miR-519e-3p, hsa-miR-198, hsa-miR-33b-3p, hsa-miR-92b-3p, hsa-miR-4658, hsa-miR-450a-5p, hsa-miR-3689a-3p, hsa-miR-1199-3p, hsa-miR-4684-5p, hsa-miR-7160-5p, hsa-miR-106a-5p, hsa-miR-1205, hsa-miR-1908-3p, hsa-miR-3678-3p, hsa-miR-26a-5p, hsa-miR-6772-3p, hsa-miR-486-3p, hsa-miR-5706, hsa-miR-30b-3p,
hsa-miR-6856-5p, hsa-miR-558, hsa-miR-498-5p, hsa-miR-4649-5p, hsa-miR-21-5p, hsa-miR-7111-3p, hsa-miR-1277-5p, hsa-miR-648, hsa-miR-5093, hsa-miR-4699-3p, hsa-miR-888-5p, hsa-miR-193b-3p, hsa-miR-138-5p, hsa-miR-548d-3p, hsa-miR-34a-5p, hsa-miR-1915-3p, hsa-miR-30c-5p, hsa-miR-4306, hsa-miR-3184-5p, hsa-miR-150-5p, hsa-miR-466, hsa-miR-362-3p, hsa-miR-23a-5p, hsa-miR-146b-5p, hsa-miR-186-5p,
hsa-miR-371a-5p, hsa-miR-4671-3p, hsa-miR-339-5p, hsa-miR-6865-3p, hsa-miR-187-5p, hsa-miR-7162-3p, hsa-miR-7-2-3p, hsa-miR-6823-3p, hsa-miR-4502, hsa-miR-8062, hsa-miR-4452, hsa-miR-1278, hsa-miR-374a-3p, hsa-miR-6890-3p, hsa-miR-92a-3p, hsa-miR-192-5p, hsa-miR-132-5p, hsa-miR-744-3p, hsa-miR-302d-3p
